# abnormal synaptic transmission

Organism: Mus musculus
Source: Mouse Genome Informatics, Mammalian Phenotype annotations of single-gene genotypes
Further genes annotated only to more specific terms: 1034

defect in the communication from a neuron to a target across a synapse

Genes whose perturbation gives this phenotype (35):
- Kcnj6 (potassium inwardly-rectifying channel, subfamily J, member 6): Kcnj6<tm1Stf>/Kcnj6<tm1Stf> PMID:12040038
- Neto1 (neuropilin (NRP) and tolloid (TLL)-like 1): Neto1<tm1(KOMP)Vlcg>/Neto1<tm1(KOMP)Vlcg> PMID:21623363
- Gsg1l (GSG1-like): Gsg1l<tm1.2Tern>/Gsg1l<tm1.2Tern> PMID:32697982
- Hivep2 (human immunodeficiency virus type I enhancer binding protein 2): Hivep2<tm1Sis>/Hivep2<tm1Sis> PMID:23389689
- n-TRtct5 (nuclear encoded tRNA arginine 5 (anticodon TCT)): n-TRtct5<m1J>/n-TRtct5<m1J> PMID:32853550
- Bsn (bassoon): Bsn<tm1Gund>/Bsn<tm1Gund> PMID:15829963
- Dlg4 (discs large MAGUK scaffold protein 4): Dlg4<tm1.1Tdoi>/Dlg4<tm1.1Tdoi> PMID:23268962
- Cacna1b (calcium channel, voltage-dependent, N type, alpha 1B subunit): Cacna1b<tm1Hssh>/Cacna1b<tm1Hssh> PMID:19004821
- Otof (otoferlin): Otof<deaf5Jcs>/Otof<deaf5Jcs> PMID:25253474
- Cacna1a (calcium channel, voltage-dependent, P/Q type, alpha 1A subunit): Cacna1a<tg>/Cacna1a<tg> PMID:25855180
- Jade2 (jade family PHD finger 2): Jade2<em1Cya>/Jade2<em1Cya> PMID:36008159
- Prkn (parkin RBR E3 ubiquitin protein ligase): Prkn<tm1Roo>/Prkn<tm1Roo> PMID:12915482
- Scn9a (sodium channel, voltage-gated, type IX, alpha): Scn9a<tm1Dgen>/Scn9a<tm1Dgen> PMID:25188265
- Scn1a (sodium channel, voltage-gated, type I, alpha): Scn1a<tm1.1Swl>/Scn1a<+> PMID:25725421
- Ston2 (stonin 2): Ston2<tm1Vha>/Ston2<tm1Vha> PMID:23345427
- Usp14 (ubiquitin specific peptidase 14): Usp14<ax-J>/Usp14<ax-J> PMID:12368914
- Smn1 (survival motor neuron 1): Smn1<tm5(Smn1/SMN2)Mrph>/Smn1<tm5(Smn1/SMN2)Mrph> PMID:22802075
- Syt1 (synaptotagmin I): Syt1<tm1Sud>/Syt1<tm1Sud> PMID:21451027
- Cacng8 (calcium channel, voltage-dependent, gamma subunit 8): Cacng8<tm1Ran>/Cacng8<tm1Ran> PMID:16222232
- Mapt (microtubule-associated protein tau): Mapt<tm3.1(FUS)Neas>/Mapt<+> PMID:26842965
- Shank3 (SH3 and multiple ankyrin repeat domains 3): Shank3<tm2Cmpl>/Shank3<tm2Cmpl> PMID:27492494; Shank3<tm3.2Cmpl>/Shank3<tm3.2Cmpl> PMID:26559786; Shank3<tm3.2Cmpl>/Shank3<+> PMID:26559786
- Stxbp1 (syntaxin binding protein 1): Stxbp1<tm1Sud>/Stxbp1<tm1Sud> PMID:10657302
- Slitrk5 (SLIT and NTRK-like family, member 5): Slitrk5<tm2Vlcg>/Slitrk5<tm2Vlcg> PMID:20418887
- Pax6 (paired box 6): Pax6<Sey>/Pax6<Sey> PMID:14762144
- Kcnj9 (potassium inwardly-rectifying channel, subfamily J, member 9): Kcnj9<tm1Kwn>/Kcnj9<tm1Kwn> PMID:12040038
- Dpp6 (dipeptidylpeptidase 6): Dpp6<tm1.1Dahn>/Dpp6<tm1.1Dahn> PMID:21943606
- Slc8a3 (solute carrier family 8 (sodium/calcium exchanger), member 3): Slc8a3<tm1Sso>/Slc8a3<tm1Sso> PMID:14722618
- Tbc1d24 (TBC1 domain family, member 24): Tbc1d24<tm1b(EUCOMM)Hmgu>/Tbc1d24<+> PMID:30335140
- Snca (synuclein, alpha): Snca<tm1Wtd>/Snca<tm1Wtd> PMID:15510220
- Grm6 (glutamate receptor, metabotropic 6): Grm6<tm1Nak>/Grm6<tm1Nak> PMID:7889569
- Cdc42ep4 (CDC42 effector protein 4): Cdc42ep4<tm1.1Ksh>/Cdc42ep4<tm1.1Ksh> PMID:26657011
- Gabbr1 (gamma-aminobutyric acid type B receptor subunit 1): Gabbr1<tm1Bet>/Gabbr1<tm1Bet> PMID:11498050
- Phf8 (PHD finger protein 8): Phf8<tm1.1Cdcn>/Y PMID:29317619
- Gabbr2 (gamma-aminobutyric acid type B receptor subunit 2): Gabbr2<tm1Bet>/Gabbr2<tm1Bet> PMID:15706241
- Plcb4 (phospholipase C, beta 4): Plcb4<tm1Hssh>/Plcb4<tm1Hssh> PMID:9305844

Identifier: MP:0003635
Synonyms: abnormal neurotransmission
Parent terms: is a abnormal synaptic physiology
Child terms with annotated genes: abnormal synaptic neurotransmitter level (12); abnormal CNS synaptic transmission (985); abnormal PNS synaptic transmission (34); abnormal paired-pulse facilitation (62); abnormal neurotransmitter uptake (8); abnormal channel response (33); abnormal paired-pulse inhibition (12); abnormal neurotransmitter secretion (69); abnormal paired-pulse ratio (8)
